emergence
Homo sapiens, Harmonizome dataset GeneRIF Biological Term Annotations

Set type: biological term
Association: gene-biological term associations from literature-supported statements describing functions of genes
Measurement: association by literature curation

Genes (61):
- ABL1 (ABL proto-oncogene 1, non-receptor tyrosine kinase)
- SELENOP (selenoprotein P)
- NOD2 (nucleotide binding oligomerization domain containing 2)
- IL2 (interleukin 2)
- CXCR4 (C-X-C motif chemokine receptor 4)
- TP53 (tumor protein p53)
- TPH2 (tryptophan hydroxylase 2)
- IRS2 (insulin receptor substrate 2)
- MUC2 (mucin 2, oligomeric mucus/gel-forming)
- EBAG9 (estrogen receptor binding site associated antigen 9)
- GTF2H4 (general transcription factor IIH subunit 4)
- SF3B1 (splicing factor 3b subunit 1)
- DRD2 (dopamine receptor D2)
- AQP4 (aquaporin 4)
- HLA-B (major histocompatibility complex, class I, B)
- NOTCH1 (notch receptor 1)
- DAPK2 (death associated protein kinase 2)
- ABCB1 (ATP binding cassette subfamily B member 1)
- CNTNAP2 (contactin associated protein 2)
- HLA-DPB1 (major histocompatibility complex, class II, DP beta 1)
- BCR (BCR activator of RhoGEF and GTPase)
- CDH1 (cadherin 1)
- TNF (tumor necrosis factor)
- ERBB2 (erb-b2 receptor tyrosine kinase 2)
- CHUK (component of inhibitor of nuclear factor kappa B kinase complex)
- CEBPA (CCAAT enhancer binding protein alpha)
- MUC1 (mucin 1, cell surface associated)
- APOBEC3G (apolipoprotein B mRNA editing enzyme catalytic subunit 3G)
- SLC6A4 (solute carrier family 6 member 4)
- COMT (catechol-O-methyltransferase)
- ESR1 (estrogen receptor 1)
- DEL22Q11.2 (Chromosome 22q11.2 deletion syndrome, distal)
- APOE (apolipoprotein E)
- FAT1 (FAT atypical cadherin 1)
- HTR2A (5-hydroxytryptamine receptor 2A)
- BRCA2 (BRCA2 DNA repair associated)
- BIRC3 (baculoviral IAP repeat containing 3)
- TRB (T cell receptor beta locus)
- KLK8 (kallikrein related peptidase 8)
- TNFSF13B (TNF superfamily member 13b)
- CYP2C19 (cytochrome P450 family 2 subfamily C member 19)
- STMN1 (stathmin 1)
- FOXP3 (forkhead box P3)
- GSK3B (glycogen synthase kinase 3 beta)
- SRI (sorcin)
- CCR5 (C-C motif chemokine receptor 5)
- SOX2 (SRY-box transcription factor 2)
- TGFB1 (transforming growth factor beta 1)
- EDN1 (endothelin 1)
- OPA1 (OPA1 mitochondrial dynamin like GTPase)
- IKBKE (inhibitor of nuclear factor kappa B kinase subunit epsilon)
- TP63 (tumor protein p63)
- BAG3 (BAG cochaperone 3)
- F2R (coagulation factor II thrombin receptor)
- CEL (carboxyl ester lipase)
- DRD1 (dopamine receptor D1)
- FGFR3 (fibroblast growth factor receptor 3)
- APP (amyloid beta precursor protein)
- PAX2 (paired box 2)
- IL7 (interleukin 7)
- PTEN (phosphatase and tensin homolog)
